GO term: Fanconi anaemia nuclear complex
Species: Danio rerio
Database: Gene Ontology annotations
Description: A protein complex composed of the Fanconi anaemia (FA) proteins including A, C, E, G and F (FANCA-F). Functions in the activation of the downstream protein FANCD2 by monoubiquitylation, and is essential for protection against chromosome breakage.
Identifier: GO:0043240
Synonyms: FA complex; FA core complex; FA nuclear complex; Fanconi anaemia complex
Parent terms: is a nuclear protein-containing complex
Aspect: cellular component
Evidence codes: IBA biological aspect of ancestor; IEA electronic annotation

Genes annotated directly (5):
- faap24 (FA core complex associated protein 24): part of, IEA
- fancc (FA complementation group C): part of, IEA; IBA
- cenpx (centromere protein X): part of, IBA
- faap100 (FA core complex associated protein 100): part of, IEA
- fancb (FA complementation group B): part of, IEA
